Organism: Homo sapiens
Source: miEAA, GO Annotations indirect mature

microRNAs (93):
hsa-let-7b-5p, hsa-miR-1203, hsa-miR-1226-5p, hsa-miR-1237-5p, hsa-miR-125b-5p, hsa-miR-1273h-5p, hsa-miR-1289, hsa-miR-129-5p, hsa-miR-143-3p, hsa-miR-149-3p, hsa-miR-149-5p, hsa-miR-18a-3p, hsa-miR-193b-3p, hsa-miR-2278, hsa-miR-2392, hsa-miR-3064-5p, hsa-miR-30b-3p, hsa-miR-3119, hsa-miR-3126-5p, hsa-miR-3140-3p, hsa-miR-3145-3p, hsa-miR-3158-3p, hsa-miR-3180-5p, hsa-miR-3192-5p, hsa-miR-3198,
hsa-miR-3199, hsa-miR-331-3p, hsa-miR-33a-5p, hsa-miR-33b-5p, hsa-miR-365a-5p, hsa-miR-365b-5p, hsa-miR-3680-3p, hsa-miR-3689a-3p, hsa-miR-3689b-3p, hsa-miR-3689c, hsa-miR-4274, hsa-miR-4294, hsa-miR-4309, hsa-miR-4438, hsa-miR-4488, hsa-miR-450b-5p, hsa-miR-4510, hsa-miR-4534, hsa-miR-455-3p, hsa-miR-4668-5p, hsa-miR-4697-5p, hsa-miR-4708-5p, hsa-miR-4722-3p, hsa-miR-4728-5p, hsa-miR-4770,
hsa-miR-4794, hsa-miR-483-3p, hsa-miR-5006-5p, hsa-miR-507, hsa-miR-520a-5p, hsa-miR-525-5p, hsa-miR-557, hsa-miR-5584-5p, hsa-miR-6088, hsa-miR-6124, hsa-miR-6127, hsa-miR-6129, hsa-miR-6130, hsa-miR-6133, hsa-miR-6501-3p, hsa-miR-6504-3p, hsa-miR-6504-5p, hsa-miR-6514-5p, hsa-miR-664a-5p, hsa-miR-6721-5p, hsa-miR-6727-3p, hsa-miR-6734-5p, hsa-miR-6747-3p, hsa-miR-6779-5p, hsa-miR-6780a-5p,
hsa-miR-6785-5p, hsa-miR-6799-5p, hsa-miR-6807-5p, hsa-miR-6822-3p, hsa-miR-6828-5p, hsa-miR-6834-5p, hsa-miR-6846-5p, hsa-miR-6848-5p, hsa-miR-6875-5p, hsa-miR-6883-5p, hsa-miR-7106-5p, hsa-miR-7151-3p, hsa-miR-760, hsa-miR-8052, hsa-miR-8055, hsa-miR-8057, hsa-miR-8082, hsa-miR-941

microRNA set: CURI complex (GO:0032545)
